Set: dbd domain binding
Species: Homo sapiens
Database: Harmonizome dataset GO Molecular Function Annotations 2015
Description: Interacting selectively and non-covalently with the DBD, DNA binding domain, of a protein. The DNA binding domain of the vitamin D receptor, one of a family of receptors with the DBD, is split into three regions, the P, D and T boxes. Residues that are critical for target sequence selectivity form the P-box. The D-box contains residues that are important for homodimerization of class I nuclear receptors. The T-box is essential for both DNA-binding and transactivation of the VDR; this region may also be important for dimerization with RXR for class II nuclear receptors. (Gene Ontology, GO_0050692)
Link: http://amigo.geneontology.org/amigo/term/GO:0050692
Set type: molecular function

Genes (1):
PROX1
